Organism: Homo sapiens
Source: ChEA3 tissue library, ovary
Content: genes co-expressed with the factor in samples of this tissue

Co-expressed genes (300):
RP11-90P5.1, ITIH6, VN1R83P, RPL23AP2, RPS15AP11, SLC22A16, RPL21P123, HNRNPA1P22, EBAG9, RPL21P40, RPL21P18, RP11-950K24.2, RP11-1060J15.5, MTHFD2P4, RP11-209A2.1, CARS1P1, IQCB2P, VHLL, OR2BH1P, PSMC1P13, WBP11P1, HMGB3P12, RP5-1065J22.4, B3GALNT1P1, OR6F1,
CTD-2522B17.8, DIRC1, KRT18P33, RP11-71H17.1, OR1P1, BTF3L4P1, REXO1L4P, AC006028.11, RP11-113K21.3, RP11-423F24.3, RP11-433P17.1, RP11-41L14.1, FGFR3P1, IDI2, OR6S1, TPT1P4, NOL8P1, AC068657.2, TARDBPP1, METTL8P1, RP11-458I7.1, CH17-8C20.5, CIMIP7, CICP22, CTD-2008P7.6,
GARIN3, OR1X5P, USP32P3, PSMD12P1, RPL7L1P9, KLK3, ZNF322P1, RTN4IP1, MTCO2P23, MPHOSPH10, AC073135.4, OR7E161P, YBX1P8, RP11-651J20.1, MTND1P14, KDM1B, YWHAEP5, TMEM179, RP11-486A14.1, PRELID3BP6, RPS7P8, RP11-444J21.2, KRT18P41, AC019097.7, DUXAP7,
FCRLB, LHFPL1, HNRNPA1P3, SLC22A11, FREM3, RP11-524L6.4, SPATA31F1, RP11-466G12.3, RP11-713H12.2, SALL4P7, BHLHE22, CLPS, SLC6A6P1, CCDC27, GAPDHP2, GRM1, CEP295NL, FKBP1B, ASIC3, RP11-402P6.15, RP11-33O4.2, MAGEE1, SVBP, MTHFD1L, RP11-329J18.4,
RP3-347M6.1, RP5-966M1.4, PDCL3P5, ADAM20P2, LILRP1, ANKHD1-EIF4EBP3, RP11-3D23.1, PRR13P3, DNAJB7, BIN2P1, RP11-460N20.7, CAP1P2, AC005077.8, C8orf44-SGK3, RP11-574M7.1, SNX18P1Y, SRGAP2D, RP11-434H6.2, AC069542.1, RP11-680E19.1, TASP1, NEMF, RPL23AP66, OACYLP, TFB1M,
MAGEA5P, MTND4P23, FANCC, CUL1P1, SNX18P2, MEI4, ZNF143, RP11-244E17.1, BOD1L2, TMEM200C, CTD-3222D19.2, HNF1B, CTD-2060C23.1, ZNF584, ZNF280B, SPIC, LEFTY2, RP13-824C8.2, H1-12P, KLHL11, PELI3, RP11-277B15.1, NANOGP5, SLC38A7, ST13P4,
FTH1P3, GRIK2, SFTPB, RPL5P10, AC092651.1, RP11-451G4.2, ZCCHC18, CATSPER2, MTIF2, ZNF134, GABRR1, CICP4, RP11-315D16.2, CROT, RP11-27I1.6, CCDC112, ST13P13, PITPNA, GGACT, ARMC7, SLC35A1, DTL, HMGB1P23, ZNF35, RPL23AP55,
TACO1, UFSP2, NBPF2P, RPL29P14, HSPD1P7, NKIRAS1, RP11-420K10.1, SRP19, RP11-294O2.1, RP11-72B4.2, DIS3L, RP11-54C4.2, KB-1562D12.3, POU5F1P3, MTND4P6, GABRA6, TRMT10A, USP6, RP11-136I13.1, IL27RA, DNAJC2, RP11-597A11.4, FAM221B, CTBP2P7, CTD-3138B18.4,
RABGEF1, CH17-431G21.1, NDUFS5, RPL39P5, RPL29P19, CTD-2138O14.1, BRICD5, RP11-813P10.2, TOMM20L, RP5-1047A19.6, PRELID1P3, RP13-198D9.4, SLC2A3P1, RP11-139K1.2, RP11-153M3.1, RP11-15H20.8, RP11-428P16.2, CCNHP1, SPDYE21, ZNHIT6, BBS12, SLC16A12, LLPH, OFD1P17, HAP1,
KRT18P14, RPL7AP33, ABCD2, PUS3, LRRC37B, IQCH, RP4-756H11.5, OR4H6P, DNAAF11, SDCBP2, ZSCAN32, CELA2A, NUP88, RELA, EEF1A1P30, INPP5F, IGHV1OR15-2, CARD6, ZNF232, ARIH2P1, PTGES3P3, KRT24, TRMT13, NPM1P29, HRH1,
PPID, RAC1P2, CDSN, RP11-449L13.2, MRPL30, RP11-561O4.1, TRIP4, USO1, VWA3A, TAF5, HEATR3, NCKAP5, SDHAP1, CYP4F12, RP11-832N8.1, SSX6P, BTF3P12, FXR1, RPL7P11, RNASEL, RP11-72M10.4, OPN1SW, GTF3C6, OR2F1, NCAPH,
TAF1A, RBBP4P1, PHF5A, SEC23IP, RPF2, SLC7A7, QRSL1, MED1, UBE2D1, ARL5C, RP11-241I20.1, IFIT1P1, SYNE4, DBIL5P, RP11-126O22.7, METTL18, RP11-112J1.1, MRPL14, RP11-365F18.3, ATG16L1, RP11-420H19.3, CATSPERH, BMP2KL, RP11-73M18.11, FNDC3A

Transcription factor: ZNF57 (zinc finger protein 57)
